GO term: cellular response to sulfate starvation
Species: Pseudomonas aeruginosa PAO1
Database: Gene Ontology annotations
Description: Any process that results in a change in state or activity of a cell (in terms of movement, secretion, enzyme production, gene expression, etc.) as a result of deprivation of sulfate.
Identifier: GO:0009970
Synonyms: cellular response to sulphate starvation
Parent terms: is a cellular response to starvation
Aspect: biological process
Evidence codes: IBA biological aspect of ancestor; IDA direct assay

Genes annotated directly (2):
- cysI (sulfite reductase): involved in, IDA PMID:9611812
- cysN (bifunctional sulfate adenylyltransferase subunit 1/adenylylsulfate kinase): involved in, IDA PMID:9611812

Genes annotated directly: involved in, IBA (4):
PA1786, PA2328, PA3313, PA3938
